# exosome (RNase complex)

Organism: Aspergillus nidulans FGSC A4
Source: Gene Ontology annotations
Aspect: cellular component
Evidence codes: IBA biological aspect of ancestor; IEA electronic annotation

A ribonuclease complex that has 3-prime to 5-prime exoribonuclease activity and possibly endoribonuclease activity, producing 5-prime-phosphomonoesters. Participates in a multitude of cellular RNA processing and degradation events preventing nuclear export and/or translation of aberrant RNAs. Restricted to processing linear and circular single-stranded RNAs (ssRNA) only. RNAs with complex secondary structures may have to be unwound or pre-processed by co-factors prior to entering the complex, esp if the 3-prime end is structured.

Genes annotated directly (1):
- ANIA_10590 (Sas10/Utp3/C1D family protein): part of, IBA

Genes annotated directly: part of, IEA (7):
- ANIA_06111 (exosome non-catalytic core subunit RRP45)
- ANIA_04617 (exosome non-catalytic core subunit RRP40)
- ANIA_03812 (exosome non-catalytic core subunit SKI6)
- ANIA_11250 (exosome non-catalytic core subunit CSL4)
- ANIA_03657 (exosome catalytic subunit DIS3)
- ANIA_05001 (uncharacterized protein)
- ANIA_10406 (exosome non-catalytic core subunit RRP4)

Further genes annotated to more specific terms (3):
ANIA_07665 ANIA_06244 ANIA_02153

Identifier: GO:0000178
Synonyms: exosome (ribonucleasease complex); exosome multienzyme ribonuclease complex
Parent terms: is a exoribonuclease complex; part of intracellular anatomical structure
Child terms with annotated genes: nuclear exosome (RNase complex) (10); cytoplasmic exosome (RNase complex) (9)
